Disease: Gaucher's disease type II
Species: Danio rerio
Database: Alliance of Genome Resources disease annotations
Description: A Gaucher's disease characterized by rapid neurologic deterioration with cranial nerve and extrapyramidal tract involvement that has material basis in homozygous or compound heterozygous mutation in the GBA1 gene on chromosome 1q22.
Identifier: DOID:0110958
Synonyms: acute cerebral Gaucher disease; acute neuronopathic Gaucher disease; Gaucher disease, acute neuronopathic type; Gaucher disease type 2; Gaucher disease, type II; GD2
Parent terms: is a Gaucher's disease
Evidence codes: IEA electronic annotation

Associated genes (1):
- gba1 (glucosylceramidase beta 1): implicated via orthology, IEA based on GBA1 (Hsa), Gba1 (Mmu)
